# EPS15L1

Organism: Homo sapiens
Source: miEAA, miRTarBase mature

microRNAs (39):
- hsa-miR-106a-5p
- hsa-miR-106b-5p
- hsa-miR-1233-3p
- hsa-miR-17-5p
- hsa-miR-185-5p
- hsa-miR-20a-5p
- hsa-miR-20b-5p
- hsa-miR-2467-3p
- hsa-miR-30c-1-3p
- hsa-miR-30c-2-3p
- hsa-miR-3192-5p
- hsa-miR-329-5p
- hsa-miR-3609
- hsa-miR-3678-3p
- hsa-miR-4257
- hsa-miR-4292
- hsa-miR-4306
- hsa-miR-4644
- hsa-miR-4796-3p
- hsa-miR-4803
- hsa-miR-519a-3p
- hsa-miR-519b-3p
- hsa-miR-519c-3p
- hsa-miR-519d-3p
- hsa-miR-526b-3p
- hsa-miR-548ah-5p
- hsa-miR-558
- hsa-miR-5739
- hsa-miR-6731-5p
- hsa-miR-6779-3p
- hsa-miR-6788-5p
- hsa-miR-6791-5p
- hsa-miR-6801-5p
- hsa-miR-6804-5p
- hsa-miR-6878-5p
- hsa-miR-759
- hsa-miR-8085
- hsa-miR-885-3p
- hsa-miR-93-5p
